Organism: Homo sapiens
Source: Enrichr library Virus-Host PPI P-HIPSTer 2020
Set type: human proteins that interact, or are predicted to interact, with a virus or viral protein
Resource: http://phipster.org/

Genes (12):
- STAT1 (signal transducer and activator of transcription 1)
- STAT3 (signal transducer and activator of transcription 3)
- YWHAE (tyrosine 3-monooxygenase/tryptophan 5-monooxygenase activation protein epsilon)
- YWHAB (tyrosine 3-monooxygenase/tryptophan 5-monooxygenase activation protein beta)
- SRC (SRC proto-oncogene, non-receptor tyrosine kinase)
- YWHAQ (tyrosine 3-monooxygenase/tryptophan 5-monooxygenase activation protein theta)
- YWHAG (tyrosine 3-monooxygenase/tryptophan 5-monooxygenase activation protein gamma)
- YWHAZ (tyrosine 3-monooxygenase/tryptophan 5-monooxygenase activation protein zeta)
- GRB2 (growth factor receptor bound protein 2)
- SFN (stratifin)
- YWHAH (tyrosine 3-monooxygenase/tryptophan 5-monooxygenase activation protein eta)
- ARHGEF4 (Rho guanine nucleotide exchange factor 4)

Gene set: Human rhinovirus A62 2A
